ERR (estrogen-related receptor)
Drosophila melanogaster, GTRD 18.06

Method: at least one ChIP-seq meta-cluster of the factor in the promoter, -1000 to +100 bp from the transcription start site

Bound genes (390):
CG11779 Hmt4-20 CG32176 asRNA:CR45142 RpS4 lncRNA:CR42862 CG33695 RpS28a Polr2F Hex-A SkpA sds22 Zn72D Pax CG4612 CG11857 Snoo CG12091 MED6 Mgat2 CG15097 CG13850 Rev1 GstE13 Ns1
CBP CG9147 Vha68-1 CG7737 vsg PIG-C mRpS10 Afti CG42380 Tl CG11594 PIG-M Ldh pyx Rpn13 CG1635 lin lncRNA:CR45668 Ald1 Rpe wac CG33792 spn-B RabGGTa Nelf-A
swa tank CG4829 eIF2A Coq4 CG1888 Act5C Pglym78 CG10947 cact CG32022 RanBP3 Abl bves CG7379 Alg3 Z600 eEF1gamma Msp300 Boot ATPsynE CG5254 Pgk FBgn0028336 Acbp1
CG42379 snRNA:U6:96Ac Pi3K21B SH3PX1 dpr20 Tpi Ptpmeg2 CIA30 OtopLa Vha36-1 muskelin nanos sgll IntS9 SLIRP2 Top1 CG7006 gro Fib mir-4981 Gapdh2 MFS10 CG1142 Brf Hpf1
RpLP0-like CG7841 ND-ASHI CG33229 Lon CG5098 Ak2 GatA px mTor snoRNA:Or-aca5 CG13921 Adck1 Naa80 CG6415 RpL14 Mad asRNA:CR46005 TfIIB CG2811 trbd Rrp42 Mtap CG13531 crp
mbc Eno Phs Gprk2 lncRNA:CR44810 elav P5CDh1 lncRNA:CR42794 snoRNA:229 lqfR CG5973 Gbs-76A Spc25 snoRNA:Me28S-A774b gw CG34112 CG1354 tefu Nup98-96 CG43295 Rtnl1 snoRNA:U49:66Db sgg CG3085 Tcs5
CG1607 scaRNA:MeU5-C46 Ac76E NC2alpha lncRNA:CR45643 p24-1 l(3)L1231 14-3-3zeta nebu CG42381 Taf4 Nct ATPsynC CHMP2B CG5131 NK7.1 RpS29 sick Vps33B snoRNA:Psi28S-2949 Ciao1 COX5B CG13501 IFT52 Rap1
CG8475 D19B CG3552 CG9485 CenG1A dmt asRNA:CR45999 mir-4949 eIF6 frc CG6550 CG14965 lncRNA:CR45183 CG2680 sowah CG18622 Sry-delta CG14434 Sk2 pns mir-9378 Piezo CtsL1 CG2656 CG3337
shop Fbw5 CG8132 CG43293 asRNA:CR44996 Art3 CG1792 Sema1a RpL24 DIP2 Kank CG8187 RpL23 CG8788 Fem-1 Rpt5 RpS27 Nup37 CG1468 Mnat9 E23 Shc Hsp83 GstO2 SMC1
sp3 CG8389 CG2993 CG6511 eEF1alpha1 CngA CG12194 Ac78C CG14100 SsRbeta shot snoRNA:Psi28S-1232 lute Ripalpha CG31789 mRpL23 CG10431 dnc HPS1 SCaMC Lk6 Adk2 Xrp1 Rrp40 ph-p
Nacalpha mRpS23 Hsp68 RpL17 EMC6 snoRNA:Me28S-A982a CG42361 TfIIA-S Pgm1 RpL7 fliI asRNA:CR45928 CG13085 SrpRbeta chb CG11882 FAM21 PNPase Sptz CG31431 P5cr Polr3F for Rubicon Ugalt
snoRNA:Psi18S-1275 mRpL41 Alp12 CG5757 Pex11ab CG42360 CG10413 snoRNA:Psi28S-3327a FBgn0260441 Prosbeta1 CG8320 CG5535 RpL34b CG5541 Fur1 goe Pits lncRNA:CR31840 CG8460 CG14610 HmgZ snoRNA:Me28S-A1322 fok CG44286 CG10898
PIG-F GCS2beta mrt mrj Hacl Glyp CG15082 CG12016 Brca2 AGBE PyK Mfe2 Pgi CG7601 AANATL7 Mkk4 CG10165 lncRNA:CR43126 RhoGAP16F CG7322 CG7766 Uhg4 snoRNA:Me28S-A774a org-1 CG7168
grsm MYPT-75D L2HGDH Hr96 RapGAP1 CG8079 dmpd Tob fkh CG9004 Usp39 CG32795 Hsc70-4 Rpi lncRNA:CR31044 meep tRNA:Asp-GTC-1-4 Fkbp14 Oatp30B Naprt CG9743 moody CG14762 yps eIF2Bbeta
Syx4 snoRNA:Me28S-G3255a alc Nelf-E MED30 tty CG11180 Bug22 Ufc1 CG4707 lolal RpL37A asRNA:CR46082 pkaap Elp5 CG9992 ninaG mars ND-20 InR CG1827 Panx Hsp27 pes htk
CG3437 hpo CG32115 snoRNA:U49:66Da lncRNA:CR44895 mRpS11 CG18549 Atat Stt3A CG6966 Trp1 Axn CG1275 CG15120 CG31174
